nuclear receptor-mediated steroid hormone signaling pathway
Bos taurus, Gene Ontology annotations

A nuclear receptor-mediated signaling pathway initiated by a steroid binding to an intracellular receptor of the nuclear receptor protein family, and ending with regulation of a downstream cellular process, e.g. transcription.

Identifier: GO:0030518
Synonyms: intracellular steroid hormone receptor signaling pathway
Parent terms: is a steroid hormone receptor signaling pathway; is a nuclear receptor-mediated signaling pathway
Child terms with annotated genes: estrogen receptor signaling pathway (10); androgen receptor signaling pathway (12); nuclear receptor-mediated corticosteroid signaling pathway (3); progesterone receptor signaling pathway (5)
Aspect: biological process
Evidence codes: IBA biological aspect of ancestor; IEA electronic annotation; ISS sequence or structural similarity

Genes annotated directly (3):
- ESR1 (estrogen receptor 1): involved in, ISS
- MED1 (mediator complex subunit 1): involved in, ISS; IEA
- PGR (progesterone receptor): involved in, IBA

Genes annotated directly: involved in, IEA (13):
- RXRA (retinoid X receptor alpha)
- ABHD2 (abhydrolase domain containing 2, acylglycerol lipase)
- ESRRG (estrogen related receptor gamma)
- UBE3A (ubiquitin protein ligase E3A)
- GPER1 (G protein-coupled estrogen receptor 1)
- RXRB (retinoid X receptor beta)
- HNF4G (hepatocyte nuclear factor 4 gamma)
- OR51E2 (olfactory receptor family 51 subfamily E member 2)
- ESRRA (estrogen related receptor alpha)
- RXRG (retinoid X receptor gamma)
- ESRRB (estrogen related receptor beta)
- NR5A1 (nuclear receptor subfamily 5 group A member 1)
- PDE3A (phosphodiesterase 3A)

Further genes annotated to more specific terms (23):
- AR (androgen receptor)
- C16H1orf116 (chromosome 16 C1orf116 homolog)
- CCDC62 (coiled-coil domain containing 62)
- DAXX (death domain associated protein)
- DDX17 (DEAD-box helicase 17)
- DDX5 (DEAD-box helicase 5)
- DNAJA1 (DnaJ heat shock protein family (Hsp40) member A1)
- ESR2 (estrogen receptor 2)
- KDM4C (lysine demethylase 4C)
- NCOA1 (nuclear receptor coactivator 1)
- NEDD4 (NEDD4 E3 ubiquitin protein ligase)
- NKX3-1 (NK3 homeobox 1)
- NR3C1 (nuclear receptor subfamily 3 group C member 1)
- PARK7 (Parkinsonism associated deglycase)
- POU4F2 (POU class 4 homeobox 2)
- RBFOX2 (RNA binding fox-1 homolog 2)
- RWDD1 (RWD domain containing 1)
- SRC (SRC proto-oncogene, non-receptor tyrosine kinase)
- TMF1 (TATA element modulatory factor 1)
- TRIP4 (thyroid hormone receptor interactor 4)
- WBP2 (WW domain binding protein 2)
- YWHAH (tyrosine 3-monooxygenase/tryptophan 5-monooxygenase activation protein eta)
- ZDHHC7 (zinc finger DHHC-type palmitoyltransferase 7)
